Organism: Drosophila melanogaster
Source: Alliance of Genome Resources disease annotations
Evidence codes: IEA electronic annotation

Associated genes (1):
- mRRF2 (mitochondrial ribosome recycling factor 2): implicated via orthology, IEA based on GFM2 (Hsa)

Disease: combined oxidative phosphorylation deficiency 39
A combined oxidative phosphorylation deficiency that has material basis in homozygous or compound heterozygous mutation in the GFM2 gene on chromosome 5q13.3.
Identifier: DOID:0111475
Synonyms: COXPD39; GFM2-RELATED CONDITION
Parent terms: is a autosomal recessive disease; is a combined oxidative phosphorylation deficiency
